Organism: Homo sapiens
Source: ChEA3 tissue library, urinary
Content: genes co-expressed with the factor in samples of this tissue

Co-expressed genes (300):
SMAD1, CTTNBP2NL, ZNF267, EFL1, MOSMO, ROCK1, WRN, SNAP23, UBE2Q2, TSLP, RP11-322E11.6, MNAT1, CHSY3, CSNK1G1, RNF2, ZRANB1, MGAT2, RPL13P6, PRPF18, PARG, AC093724.2, CASP8AP2, BMS1, STAM, RP11-1277A3.2,
BMS1P4, MRPS31P4, VWFP1, CSNK1A1, SMG1P6, OR5BK1P, AMMECR1L, RP11-1223D19.2, SYNJ2BP-COX16, GLUD1P3, ZSCAN32, CH17-13I23.3, YTHDF3, RP11-89K11.1, AC092835.2, ZNF699, ULK4P2, TMED7-TICAM2, KLRA1P, EIF2B2, RP13-33H18.1, DIAPH2, RP11-274B21.13, RPL23AP65, UCHL3,
CDYL2, PZP2P, ZNF883, UBE2L2, STRIP1, RSU1P3, SMURF2, RP11-464D20.2, MISFA, CREB1, TRGV3, PFN1P6, ZFP90, ADAM20P1, AC243587.1, HMGN2P5, TSTD3P, SPTLC1P1, TAS2R12P, RP11-885B4.2, DCP1A, RPL23AP53, PDXDC2P, ZNF57, RP11-632K20.2,
CTD-2116N17.1, HEATR4, OR7E12P, RP11-15H20.8, DENND6A, PHF24, LA16C-306E5.2, SUGT1P1, CIBAR1, RPL23AP1, REP15, ZNF256, RP11-295P9.13, RPS4XP16, ZNF518A, PAIP2, GNPNAT1, C1QTNF9B, ZNF174, SMURF2P1, GPN1, GS1-114I9.3, RP11-55J15.2, RP11-27I1.4, ZNRF2P2,
AC055876.1, ZNF512, PKD1L3, MIPEPP3, RP11-727A23.1, LL22NC03-80A10.6, CCL27, PARGP1, CCDC150P1, TRGV1, RPL23AP64, AGAP10P, ADAM21, ANTXRLP1, TRGV2, MICE, MRPL35P3, TDH, CTD-2313N18.7, SLC30A5, UHRF2P1, ZNF322, HDX, PFN1P3, BMS1P21,
DEFB109D, KCNIP2, CSNK2A1, RP11-574E24.3, BMS1P7, KIF27, ATE1OSP, RP1-302G2.5, IGHE, RP11-529H20.3, TMF1, RPSAP41, OR2C3, BMS1P2, SNCAIP, RP11-123K3.4, PFN1P4, RP11-508N22.9, LGALS9DP, RP11-343C2.9, ULK4P1, CCDC192, RP11-236F9.2, RP11-382B18.5, ZCCHC18,
OR52H2P, AC016582.2, AC023908.1, ULK4P3, TAOK1, CEP164P1, ZNF705EP, PPP1R2P1, H3P4, RP4-614O4.11, PFN1P8, IDSP1, RP11-98L12.2, SRP54-AS1, TSSK1B, PARP4P3, RP11-266K4.1, TEX21P, SIGLEC22P, ENPP7P1, RP11-402G3.5, UBE2L4, AP002884.2, ERCC8, SUGT1P3,
ELOA, RP11-756A22.7, RP11-403I13.9, BMS1P12, RP11-100G15.10, FAM238A, RP11-618P13.1, CTC-295J13.3, CTD-2285G11.1, PPP1R2, MBL1P, IFNWP19, RP11-77K12.5, RP11-23J9.7, SEPTIN7P6, DEFB109B, RP11-193F5.4, RP11-402G3.3, RP11-303G3.6, RP11-403F21.4, TEX12, RP5-937E21.8, ALG10, RP11-407P15.1, RP11-643G16.4,
RP11-506K19.1, ZNF137P, RRN3P2, MGAM2, UBE2Q2P16, DHX29, RP11-157L3.6, RP11-23J9.6, WASHC2FP, RIOX1, RP11-15B24.5, PGBD4P3, FSIP1, FAM187B2P, PRSS51, RP11-505K9.4, RPS10P2, RP11-474N8.9, TRPV2, SVIL2P, RP11-113D6.10, RP11-586K12.13, AC005779.2, RPS3AP34, PTCHD3P1,
KHDRBS2, RP11-403P17.5, BLID, XX-FW81066F1.2, AL365273.1, EIF4ENIF1, TRBV27, RP11-369J21.13, NKAPP1, FAM91A1, RP11-96L14.7, AC131097.4, R3HDM2, CSPG4P13, RP11-848G14.2, ZNF705A, RP11-419C5.2, NKX6-2, RP11-697N18.3, GLUD1P2, MYOT, FAM238B, NFATC3, RP11-12A20.11, KCNK4,
OR7E13P, PIK3R6, CWC15, DYNLT5, RFPL1, LDHAL6B, TMEM260, RP11-727A23.8, C3orf38, AC018804.6, SNRPCP9, TPTE2P3, GOLGA8M, MTRF1L, HMGN2P28, CTXN2, NDUFV2P1, ZNF404, FBXL13, RP11-795F19.5, GPR79P, RP11-404P21.9, RP11-213G2.1, AC130709.1, SRD5A3,
RP11-1280N14.3, CSPG4P5, TBC1D26, BTNL10P, KIZ, ZBTB32, BMS1P3, RP11-244K5.6, OR52V1P, RP11-58C22.1, RP11-472I20.5, EEF1DP7, KLHL42, RP11-145E5.5, RP11-81A22.5, HMGN2P35, DEFB109A, ZNF23, LINC00674, RP11-84A14.6, OR2A1, TPBGL, ZKSCAN2, MS4A15, OR5AH1P

Transcription factor: L3MBTL3 (L3MBTL histone methyl-lysine binding protein 3)
